Organism: Homo sapiens
Source: Alliance of Genome Resources disease annotations
Evidence codes: IAGP association of genotype and phenotype

Associated genes (1):
- B3GALT6 (beta-1,3-galactosyltransferase 6): implicated, IAGP

Disease: spondyloepimetaphyseal dysplasia with joint laxity type 1
A spondyloepimetaphyseal dysplasia with joint laxity characterized by vertebral abnormalities and ligamentous laxity that result in spinal misalignment and progressive severe kyphoscoliosis, thoracic asymmetry, and respiratory compromise that has material basis in homozygous or compound heterozygous mutation in the B3GALT6 gene on chromosome 1p36.33.
Identifier: DOID:0112198
Synonyms: SEMDJL1; spondyloepimetaphyseal dysplasia with joint laxity type 1, with or without fractures
Parent terms: is a autosomal recessive disease; is a spondyloepimetaphyseal dysplasia with joint laxity
